# glycolysis pathway

Organism: Rattus norvegicus
Source: Rat Genome Database Pathway Ontology annotations
Evidence codes: IDA direct assay; IEA electronic annotation; IMP mutant phenotype; ISO sequence orthology; TAS traceable author statement

The glycolytic pathway converts the six-carbon glucose to two three-carbon pyruvate molecules. The ten reactions of glycolysis can be subdivided into an energy-consuming 'stage I' and an energy-generating 'stage II'. The net energy yield is two molecules of ATP. Pyruvate can be further oxidized via the citrate cycle, converted to lactose under anaerobic conditions or back to glucose via gluconeogenesis.

Genes annotated directly (22):
- Aldob (aldolase, fructose-bisphosphate B): IEA from KEGG; ISO PMID:5251864
- Pkm (pyruvate kinase M1/2): IDA PMID:4273555
- Pfkfb1 (6-phosphofructo-2-kinase/fructose-2,6-biphosphatase 1): TAS PMID:15170386
- Pfkfb2 (6-phosphofructo-2-kinase/fructose-2,6-biphosphatase 2): TAS PMID:15170386
- Pklr (pyruvate kinase L/R): IDA PMID:4273555; IDA PMID:4353083; IEA from KEGG; 1 more
- Pfkm (phosphofructokinase, muscle): TAS PMID:2931076; IEA from KEGG; ISO from SMPDB
- Aldoa (aldolase, fructose-bisphosphate A): IEA from KEGG; ISO from SMPDB; ISO PMID:5251864
- Aldoart2 (aldolase 1 A, retrogene 2): ISO from SMPDB; ISO PMID:5251864
- Pfkfb3 (6-phosphofructo-2-kinase/fructose-2,6-biphosphatase 3): TAS PMID:15170386
- Slc2a2 (solute carrier family 2 member 2): ISO from SMPDB
- Gck (glucokinase): IDA PMID:4273555; IDA PMID:4353083; TAS PMID:9540816; 1 more
- Eno1 (enolase 1): IEA from KEGG; ISO from SMPDB; ISO PMID:18560153
- Pfkfb4 (6-phosphofructo-2-kinase/fructose-2,6-biphosphatase 4): TAS PMID:15170386
- Pgam2 (phosphoglycerate mutase 2): IEA from KEGG; ISO from SMPDB; ISO PMID:18092946
- Pgk1 (phosphoglycerate kinase 1): IDA PMID:6405813; IMP PMID:3091090; IEA from KEGG
- Pfkp (phosphofructokinase, platelet): TAS PMID:2931076; IEA from KEGG
- Hk1 (hexokinase 1): IDA PMID:4353083; TAS PMID:9540816; IEA from KEGG
- Pfkl (phosphofructokinase, liver type): IDA PMID:4273555; IDA PMID:4353083; TAS PMID:2931076; 1 more
- Hk3 (hexokinase 3): TAS PMID:9540816; IEA from KEGG
- Pgam1 (phosphoglycerate mutase 1): IEA from KEGG; ISO from SMPDB; ISO PMID:18092946
- Hk2 (hexokinase 2): TAS PMID:9540816; IEA from KEGG; ISO from SMPDB
- Pank1 (pantothenate kinase 1): ISO from SMPDB

Genes annotated directly: IEA from KEGG (44):
Adh6, Ldha, Adh4, Aldh1a7, Aldh3a1, Aldh7a1, Gapdhl10, Pdha2, Aldh1a1, Tpi1l2, Fbp1, Pdha1, Acss1, Aldh3a2, Pgk1l1, Aldh1a3, Gapdhl9, Adh5, Aldh1b1, Pgk2, Ldhal1, Adpgk, Gapdh-ps118, Adh7, Eno2,
Gapdhl3, Dld, Dlat, Aldh9a1, Aldh3b1, Pdhb, Aldh2, Aldoc, Pck2, Eno3, Ldhb, Pck1, Acss2, Pgm1, Akr1a1, Ldhc, Fbp2, Ldhal6b, Gapdhs

Genes annotated directly: IEA from KEGG; ISO from SMPDB (6):
- Gpi (glucose-6-phosphate isomerase)
- Bpgm (bisphosphoglycerate mutase)
- Galm (galactose mutarotase)
- Tpi1 (triosephosphate isomerase 1)
- G6pc1 (glucose-6-phosphatase catalytic subunit 1)
- Gapdh (glyceraldehyde-3-phosphate dehydrogenase)

Identifier: PW:0000640
Parent terms: is a glycolysis/gluconeogenesis pathway; is a glucose oxidation pathway
